# negative regulation of cardiac muscle tissue development

Organism: Mus musculus
Source: Gene Ontology annotations
Aspect: biological process
Evidence codes: IEA electronic annotation; ISO sequence orthology

Any process that stops, prevents, or reduces the frequency, rate or extent of cardiac muscle tissue development.

Genes annotated directly (2):
- Fgf3 (fibroblast growth factor 3): involved in, ISO
- Fgf8 (fibroblast growth factor 8): involved in, IEA; ISO

Identifier: GO:0055026
Synonyms: down regulation of cardiac muscle development; down-regulation of cardiac muscle development; downregulation of cardiac muscle development; negative regulation of heart muscle development
Parent terms: is a negative regulation of striated muscle tissue development; is a regulation of cardiac muscle tissue development
Regulates: negatively regulates cardiac muscle tissue development
